# mucopolysaccharidosis type IIIA

Organism: Xenopus laevis
Source: Alliance of Genome Resources disease annotations
Evidence codes: IEA electronic annotation

A mucopolysaccharidosis III characterized by severe clinical manifestation and earlier age of onset compared to other forms of mucopolysaccharidosis III that has material basis in homozygous or compound heterozygous mutation in the SGSH gene on chromosome 17q25.3.

Associated genes (1):
- sgsh.L (N-sulfoglucosamine sulfohydrolase L homeolog): implicated via orthology, IEA based on SGSH (Hsa)

Identifier: DOID:0111395
Synonyms: heparan sulfamidase deficiency; MPS 3 A; MPS3A; MPS III A; MPS IIIA; MPSIIIA
Parent terms: is a autosomal recessive disease; is a mucopolysaccharidosis III
